Organism: Mus musculus
Source: miEAA, miRPathDB GO Biological process mature

microRNAs (3):
mmu-miR-1a-3p, mmu-miR-206-3p, mmu-miR-222-3p

microRNA set: positive regulation of translation
